ATP6V1G3
Homo sapiens, miEAA, miRTarBase mature

microRNAs (18):
- hsa-miR-1228-3p
- hsa-miR-183-5p
- hsa-miR-329-3p
- hsa-miR-342-3p
- hsa-miR-362-3p
- hsa-miR-377-3p
- hsa-miR-4635
- hsa-miR-526b-5p
- hsa-miR-548a-3p
- hsa-miR-548ar-3p
- hsa-miR-548az-3p
- hsa-miR-548e-3p
- hsa-miR-548f-3p
- hsa-miR-570-3p
- hsa-miR-578
- hsa-miR-6815-5p
- hsa-miR-6865-5p
- hsa-miR-891a-3p
